Organism: Candidozyma auris
Source: Gene Ontology annotations
Aspect: biological process
Evidence codes: IEA electronic annotation

Genes annotated directly (2):
- B9J08_002877: acts upstream of or within, IEA
- CJI97_002934: acts upstream of or within, IEA

Further genes annotated to more specific terms (2):
B9J08_003480 B9J08_000822

GO term: maintenance of protein location in cell cortex
A process in which a protein or protein complex is maintained in a specific location in the cell cortex.
Identifier: GO:0032065
Parent terms: is a maintenance of protein location in cell
Child terms with annotated genes: maintenance of protein location in cell cortex of cell tip (2)
